protein serine/threonine phosphatase complex
Candida dubliniensis CD36, Gene Ontology annotations

A complex, normally consisting of a catalytic and a regulatory subunit, which catalyzes the removal of a phosphate group from a serine or threonine residue of a protein.

Identifier: GO:0008287
Parent terms: is a phosphatase complex
Child terms with annotated genes: protein phosphatase type 2A complex (1); protein phosphatase type 1 complex (2); DPS complex (1)
Aspect: cellular component
Evidence codes: IEA electronic annotation

Genes annotated directly (2):
- SIT4 (type 2A-related serine/threonine-protein phosphatase): part of, IEA
- CD36_72670 (uncharacterized protein): part of, IEA

Further genes annotated to more specific terms (3):
RTS1, SDS22, GLC7
